Diarrhea
Homo sapiens, Harmonizome dataset ClinVar Gene-Phenotype Associations 2025

A gastrointestinal system disease described as the condition of having frequent loose or liquid bowel movements. Acute diarrhea is a common cause of death in developing countries and the second most common cause of infant deaths worldwide. The loss of fluids through diarrhea can cause severe dehydration which is one cause of death in diarrhea sufferers. Along with water, sufferers also lose dangerous amounts of important salts, electrolytes, and other nutrients. There are at least four types of diarrhea: secretory diarrhea, osmotic diarrhea, motility-related diarrhea, and inflammatory diarrhea. (Human Disease Ontology, DOID_13250)

Set type: phenotype
Association: gene-phenotype associations by crowd-sourced curation
Measurement: genetic association by literature curation

Genes (3):
MYO5B, PLVAP, WNT2B
